Organism: Homo sapiens
Source: Enrichr library Rummagene kinases
Set type: gene sets mined from supplementary tables of open-access papers
Resource: https://rummagene.com/

Genes (28):
ADH1A, ADH1B, ADH1C, ANKRD44, CAPN11, CCND2, COL14A1, DTL, EOGT, GRK5, HDC, IL17RA, IL18R1, ISLR2, LCK, PPIG, RPL12, RUMY1, RUMY2, RUMY3, RUMY4, SLC49A4, TBX5, TLE4, TMEM185B,
TRPA1, VWCE, ZAP70

Gene set: PMC10363146-41598 2023 38681 MOESM1 ESM.pdf-489-MAP3K12 MAP3K12
Study: PMC10363146
